# Dislocation of the hip-dysmorphism syndrome

Organism: Homo sapiens
Source: Orphanet rare diseases and associated genes

Dislocation of the hip-dysmorphism syndrome is a rare multiple congenital anomalies syndrome characterized by bilateral congenital dislocation of the hip, characteristic facial features (flat mid-face, hypertelorism, epicanthus, puffiness around the eyes, broad nasal bridge, carp-shaped mouth), and joint hyperextensibility. Congenital heart defects, congenital dislocation of the knee, congenital inguinal hernia, and vesicoureteric reflux have also been reported. There have been no further descriptions in the literature since 1995.

Associated genes (1):
- TRIM33 (tripartite motif containing 33): disease-causing germline mutation(s), PMID:39054052

Identifier: ORPHA:2412
Parent terms: is a Multiple congenital anomalies/dysmorphic syndrome without intellectual disability; is a Genetic multiple congenital anomalies/dysmorphic syndrome without intellectual disability
